Organism: Homo sapiens
Source: Harmonizome dataset DGIdb Drug Targets 2026
Set type: drug
Association: protein-drug associations by data aggregation and curation
Measurement: association by data aggregation

Genes (7):
PLIN1, HNF4A, ESR2, ESR1, KDM4A, GMNN, AR

Gene list: TOREMIFENE CITRATE
Link: https://dgidb.org/results?searchType=drug&searchTerms=TOREMIFENE CITRATE
